Organism: Mus musculus
Source: Rat Genome Database disease ontology annotations
Evidence codes: IAGP association of genotype and phenotype; IMP mutant phenotype; ISO sequence orthology

Genes annotated directly (43):
- Cx3cl1 (C-X3-C motif chemokine ligand 1): ISO PMID:19590241
- Lrp2 (low density lipoprotein receptor-related protein 2): ISO PMID:10919857
- Edn1 (endothelin 1): ISO from CTD PMID:7756592; ISO PMID:9175058
- Alb (albumin): ISO from CTD PMID:3301049
- Srebf2 (sterol regulatory element binding factor 2): ISO PMID:19147991
- Havcr1 (hepatitis A virus cellular receptor 1): ISO PMID:17213874
- Itgb2 (integrin beta 2): ISO from CTD PMID:12845231
- Ddit3 (DNA-damage inducible transcript 3): ISO from CTD PMID:16400006; ISO PMID:16400006
- Nphs2: ISO from CTD PMID:15684566
- Agt (angiotensinogen): ISO from CTD PMID:2046802
- Hpse (heparanase): ISO from CTD PMID:16899518
- Cfh (complement component factor h): ISO PMID:22815489
- Nppb (natriuretic peptide type B): ISO PMID:8289999
- Ren1 (renin 1 structural): ISO from CTD PMID:2046802
- Sod1 (superoxide dismutase 1, soluble): ISO from CTD PMID:2273594
- Cyp11a1 (cytochrome P450, family 11, subfamily a, polypeptide 1): ISO PMID:16574160
- Il1b (interleukin 1 beta): ISO PMID:22582804
- F2 (coagulation factor II): ISO from CTD PMID:18541230; ISO PMID:18541230
- Des (desmin): ISO from CTD PMID:16418842
- Icam1 (intercellular adhesion molecule 1): ISO from CTD PMID:12845231
- Angpt2 (angiopoietin 2): ISO PMID:18929864; ISO PMID:18929866
- Ptpru (protein tyrosine phosphatase receptor type U): ISO PMID:17457373
- Ednrb (endothelin receptor type B): ISO from CTD PMID:7756592
- Angpt1 (angiopoietin 1): ISO PMID:16626513
- Ccl7 (C-C motif chemokine ligand 7): ISO PMID:10867541
- Pdpn (podoplanin): ISO PMID:9327748
- Cx3cr1 (C-X3-C motif chemokine receptor 1): ISO PMID:19590241
- Cd59b (CD59b antigen): ISO PMID:15843577
- Cd59a (CD59a antigen): resistance, ISO PMID:15843577
- Vim (vimentin): ISO from CTD PMID:16418842; ISO PMID:16418842
- Cd40lg (CD40 ligand): IMP PMID:19889873
- Cyp3a13 (cytochrome P450, family 3, subfamily a, polypeptide 13): ISO from CTD PMID:18725544
- Gpx1 (glutathione peroxidase 1): ISO PMID:22046528
- Gata3 (GATA binding protein 3): ISO PMID:10935639
- Nppa (natriuretic peptide type A): ISO PMID:8289999
- Lamb2 (laminin, beta 2): IAGP from MouseDO
- Cd36 (CD36 molecule): ISO PMID:19147991
- Ace (angiotensin I converting enzyme): ISO PMID:8303709 | treatment, ISO PMID:8665777
- Star (steroidogenic acute regulatory protein): ISO PMID:16574160
- Cyp27b1 (cytochrome P450, family 27, subfamily b, polypeptide 1): ISO PMID:1328752
- Ccl1 (C-C motif chemokine ligand 1): ISO PMID:10867541
- Nes (nestin): ISO from CTD PMID:16418842; ISO PMID:17637254
- Cat (catalase): ISO PMID:20685819

Further genes annotated to more specific terms (159):
Ece1, Nfkbia, Tprkb, Il17a, Apoe, Il5, Cfi, Dhtkd1, Anxa5, Umod, Bmp7, Apoc3, Itsn2, Foxd2, Nphs1, Coq8b, Dgke, Ttc21b, Tns2, Nup160, Trf, Yrdc, Hsd11b2, Arhgdia, Ednra,
Epo, Actr2, Clcn5, Anln, Myh9, Jak2, Serpinc1, Daam2, Lmx1b, Ppargc1a, Igfals, Apoa1, Wt1, Sgpl1, Tnfrsf11b, Inf2, Cubn, Il1rn, Acat1, Col4a1, Axdnd1, Lgals1, Col4a4, Fat1, Col4a5,
Acmsd, Guca2b, Fas, Tfpi, Fgf2, Trpc6, Tgfb1, Lipc, Lage3, Tbc1d8b, Scnn1g, Smarcal1, Kank4, Nr3c1, Magi2, Ctns, Apob, Gon7, Mmp2, Crb2, Baiap2, Nck2, Soat2, Coq2, Il4,
Cnksr2, Mmp1a, Alox5, Nup85, Cpb2, Slc35f1, Nup93, Nup205, Nup133, Ccl11, H2-Eb1, Avil, Gpc5, Cttn, Xpo5, Ddc, Vldlr, Sod2, Nup107, Serpine1, Trp53rka, Ppp2r5d, Wdr73, Itgb4, Scnn1a,
Dicer1, Tnfrsf13b, Nos1ap, Scnn1b, Runx2, Nos1, Synpo, Kirrel2, Emp2, A2m, Pkd1, Apoc2, Gp1ba, Stat6, Pla2g7, Gpx3, Gpx4, Zfp592, Col4a2, Kirrel1, Eng, Alg1, F3, Pak2, Lama5,
Pax2, Kcnj1, Nck1, Smad1, Cd2, Col1a1, Cdkn1a, Xdh, Spink1, Wdr4, Agxt, Alms1, Osgep, Hadhb, Itga3, Ctsl, Arhgap24, Il2, Il13, Myo1e, Dgat1, Mpv17, Kank2, Soat1, Gpam,
Itsn1, Ptgs2, Ptpro, Cfl1, Podxl, Pdss2, Dkc1, Bglap, Plce1

Disease: nephrosis
A proteinuria that is characterized by the leaking of blood protein into the urine, swelling or edema, and degenerative lesions without inflammation.
Identifier: DOID:2527
Synonyms: nephroses
Parent terms: is a proteinuria
Child terms with annotated genes: hypoparathyroidism-deafness-renal disease syndrome (1); Galloway-Mowat syndrome (12); lipoid nephrosis (6); nephrotic syndrome (150); Puromycin Aminonucleoside Nephrosis (14)
